regulation of gene expression
Rattus norvegicus, Gene Ontology annotations

Any process that modulates the frequency, rate or extent of gene expression. Gene expression is the process in which a gene's coding sequence is converted into a mature gene product (protein or RNA).

Identifier: GO:0010468
Parent terms: is a regulation of macromolecule biosynthetic process
Regulates: regulates gene expression
Child terms with annotated genes: regulation of cytokine production (923); pre-B cell allelic exclusion (3); regulation of production of molecular mediator of immune response (186); regulation of DNA-templated transcription (3050); post-transcriptional regulation of gene expression (856); positive regulation of gene expression (1377); negative regulation of gene expression (1453); signal transduction involved in regulation of gene expression (25); regulation of heterochromatin formation (13); circadian regulation of gene expression (73); epigenetic regulation of gene expression (304); regulation of RNA splicing (171); regulation of post-transcriptional gene silencing (39); regulation of gene silencing by regulatory ncRNA (43); regulation of mRNA catabolic process (289); regulation of mitochondrial gene expression (34); regulation of oxytocin production (1); maternal-to-zygotic transition of gene expression (4); negative regulation of transcription initiation-coupled chromatin remodeling (3); regulation of protein maturation (72); regulation of rRNA processing (15); regulation of tRNA processing (2)
Aspect: biological process
Further genes annotated only to more specific terms: 4593
Evidence codes: IBA biological aspect of ancestor; IDA direct assay; IEA electronic annotation; IGI genetic interaction; IMP mutant phenotype; ISO sequence orthology; ISS sequence or structural similarity

Genes annotated directly (31):
- Hnrnpdl (heterogeneous nuclear ribonucleoprotein D-like): involved in, IBA; ISO
- Stx1b (syntaxin 1B): involved in, ISS (has input UniProtKB:O08599; occurs in hippocampal neuron); ISO
- Cdh1 (cadherin 1): involved in, ISS; IEA; ISO
- Vhl (von Hippel-Lindau tumor suppressor): acts upstream of or within, ISO | involved in, IEA; ISO
- Klf15 (KLF transcription factor 15): acts upstream of or within, ISO | involved in, ISO
- Zfp36l1 (zinc finger protein 36, C3H type-like 1): involved in, ISS; ISO
- Cavin4 (caveolae associated protein 4): involved in, IBA; IEA; ISO
- Ubxn2a (UBX domain protein 2A): acts upstream of or within, IMP PMID:19474315
- Crip1 (cysteine rich protein 1): involved in, IBA; ISO
- Tsku (tsukushi, small leucine rich proteoglycan): acts upstream of or within, ISS; ISO
- Ascl1 (achaete-scute family bHLH transcription factor 1): acts upstream of or within, ISO | involved in, ISS; ISO
- Nell1 (neural EGFL like 1): involved in, ISS; ISO
- Id2 (inhibitor of DNA binding 2): acts upstream of negative effect, ISS; ISO
- Prmt5 (protein arginine methyltransferase 5): involved in, IMP PMID:22041901
- Megf8 (multiple EGF-like-domains 8): involved in, ISS (results in morphogenesis of ophthalmic nerve; has input UniProtKB:Q06826); ISO
- Spn (sialophorin): involved in, IGI with UniProtKB:P06800 (part of T cell receptor signaling pathway) PMID:12496963
- Pou4f2 (POU class 4 homeobox 2): involved in, IMP (has input Bax; occurs in heart; part of positive regulation of cardiac muscle cell apoptotic process; part of cellular response to oxygen levels; has input Pmaip1) PMID:25356872
- Hrg (histidine-rich glycoprotein): involved in, ISS; IEA; ISO
- Trim44 (tripartite motif-containing 44): involved in, IBA; ISO
- Tgfbr1 (transforming growth factor, beta receptor 1): acts upstream of or within, ISO | involved in, ISS
- Ptprc (protein tyrosine phosphatase, receptor type, C): involved in, IGI with UniProtKB:P06800 (part of T cell receptor signaling pathway) PMID:12496963; IEA; ISO
- Marf1 (meiosis regulator and mRNA stability factor 1): involved in, IEA; ISS; ISO
- Adnp (activity-dependent neuroprotector homeobox): involved in, IBA; IEA; ISO
- Pdx1 (pancreatic and duodenal homeobox 1): involved in, IMP PMID:10802714
- Grp (gastrin releasing peptide): involved in, IMP PMID:32192106
- App (amyloid beta precursor protein): acts upstream of or within, ISO | involved in, ISO
- Ccn3 (cellular communication network factor 3): acts upstream of or within, IDA PMID:18597638
- Stx3 (syntaxin 3): involved in, ISS; ISO
- Trem2 (triggering receptor expressed on myeloid cells 2): acts upstream of or within, ISO | involved in, ISO
- Hrgl1 (histidine-rich glycoprotein like 1): involved in, ISS; IEA; ISO
- Lhx1 (LIM homeobox 1): acts upstream of or within, ISO | involved in, ISS

Genes annotated directly: acts upstream of or within, ISO | involved in, IEA (12):
- Aff2 (ALF transcription elongation factor 2)
- Ash1l (ASH1 like histone lysine methyltransferase)
- Crkl (CRK like proto-oncogene, adaptor protein)
- Kmt2c (lysine methyltransferase 2C)
- Lrrk2 (leucine-rich repeat kinase 2)
- Mcph1 (microcephalin 1)
- Mdm2 (MDM2 proto-oncogene)
- Nfe2 (nuclear factor, erythroid 2)
- Setd2 (SET domain containing 2, histone lysine methyltransferase)
- Tcf19 (transcription factor 19)
- Tshz2 (teashirt zinc finger homeobox 2)
- Zfp335 (zinc finger protein 335)

Genes annotated directly: acts upstream of or within, ISO (220):
Aco1, Agt, Alkbh1, Alpk2, Apba1, Apba2, Apba3, Apoe, Ar, Atf5, Atp6v1b1, Atp7a, Bcl11b, Bcl2, Bmp4, Cdkn2a, Cep128, Chd8, Chek1, Cln3, Col2a1, Comp, Csf2, Ctnnb1, Cyp1a2,
Dhrs7b, Dicer1, Dlk1, Dmd, Dnm1l, Dnmt1, Drosha, Edn3, Emx2, En1, Eomes, Epm2a, Ezh2, F2, Fgf10, Fgf4, Fgfr1, Fkbp8, Fos, Foxa1, Foxa2, Foxg1, Foxn1, Fut8, G6pc1,
Gata4, Gata6, Gdnf, Gli3, Gnrh1, Grhl2, Hey2, Hoxa10, Hoxa11, Hoxa9, Hoxd10, Hoxd11, Hoxd9, Il10, Il2rg, Il3, Il7, Ins2, Ireb2, Irf1, Irf3, Irf7, Irs1, Irx5, Isl1,
Kdm3a, Kdm6a, Klf5, Kmt2a, Kmt2d, Lmx1a, Lmx1b, Lox, Map3k4, Mapk8, Mapk8ip3, Mecp2, Men1, Mir122, Mir124-1, Mir124-2, Mir124-3, Mir140, Mir146a, Mir150, Mir182, Mir183, Mir184, Mir188, Mir1a-1,
Mir205, Mir208a, Mir208b, Mir20a, Mir21, Mir223, Mir23a, Mir23b, Mir27a, Mir27b, Mir293, Mir30b, Mir326, Mir449a, Mir494, Mir499a, Mir9-1, Mir9-2, Mir9-3, Mir92a1, Mir92a2, Mir96, Mitf, Mkx, Mrtfb,
Myb, Myc, Myd88, Ncoa2, Ncoa6, Nf1, Nfe2l1, Nfkbia, Ngfr, Nhlrc1, Nol3, Notch1, Nr2f1, Nr4a2, Nras, Olig3, Pak1, Patz1, Pax6, Pax7, Peg3, Phgdh, Phlda2, Pierce1, Pik3ca,
Pitx3, Plcg2, Pmp22, Pofut2, Ppara, Pparg, Ppp2cb, Ppp3cb, Prdm14, Prkaa2, Ptcd2, Pth, Pthlh, Rarg, Rbm4, Rbpj, Rc3h1, Rc3h2, Reln, Rest, Rictor, Ripply1, Ripply2, Rom1, Rpe65,
Rspo1, Runx2, Sart3, Satb2, Shc4, Six1, Six4, Slc4a5, Slc8a1, Slc8a2, Smo, Sohlh1, Sohlh2, Sox6, Sox9, Sting1, Stk40, Taf10, Tbk1, Tbl1xr1, Tbr1, Tcf15, Tead1, Tgfb1, Tgfbr2,
Thoc2, Thoc5, Tifab, Tmem107, Tmprss4, Tmtc3, Tob2, Tp73, Trex1, Trim63, Trpc2, Tspan8, Ubtfl1, Ufl1, Umodl1, Uty, Wt1, Xndc1n, Yap1, Zbtb7b

Genes annotated directly: involved in, IBA (44):
- Adnp2l1 (ADNP homeobox 2 like 1)
- Cggbp1 (CGG triplet repeat binding protein 1)
- Chd6 (chromodomain helicase DNA binding protein 6)
- Chd7 (chromodomain helicase DNA binding protein 7)
- Dhh (desert hedgehog signaling molecule)
- Hmg20a (high mobility group 20A)
- Hmg20b (high mobility group 20 B)
- Hnrnpd (heterogeneous nuclear ribonucleoprotein D)
- Ihh (Indian hedgehog signaling molecule)
- Kdm4a (lysine demethylase 4A)
- Kdm4b (lysine demethylase 4B)
- Kdm4d (lysine demethylase 4D)
- LOC103690393 (zinc finger protein 431-like)
- Mefv (MEFV innate immunity regulator, pyrin)
- Nfkbiz (NFKB inhibitor zeta)
- Nkapl (NFKB activating protein-like)
- Ooep (oocyte expressed protein)
- Prdm12 (PR/SET domain 12)
- Prdm15 (PR/SET domain 15)
- Prdm4 (PR/SET domain 4)
- Prdm6 (PR/SET domain 6)
- Prdm9 (PR/SET domain 9)
- Rbm31y (RNA binding motif 31, Y-linked)
- Rfpl4a (ret finger protein-like 4A)
- Tardbp (TAR DNA binding protein)
- Tob1 (transducer of ErbB-2.1)
- Trim11 (tripartite motif-containing 11)
- Trim17 (tripartite motif-containing 17)
- Trim21 (tripartite motif-containing 21)
- Trim30c (tripartite motif-containing 30C)
- Trim34 (tripartite motif-containing 34)
- Trim39 (tripartite motif-containing 39)
- Trim43a (tripartite motif-containing 43A)
- Trim58 (tripartite motif-containing 58)
- Trim6 (tripartite motif containing 6)
- Trim68 (tripartite motif containing 68)
- Ybx1 (Y box binding protein 1)
- Ybx1l1 (Y box binding protein 1 like 1)
- Ybx2 (Y box binding protein 2)
- Ybx3 (Y box binding protein 3)
- Zfp334 (zinc finger protein 334)
- Zfp560 (zinc finger protein 560)
- Zfp808l2 (zinc finger protein 808 like 2)
- Zfp878 (zinc finger protein 878)

Genes annotated directly: involved in, ISO (23):
- Ahr (aryl hydrocarbon receptor)
- Atraid (all-trans retinoic acid-induced differentiation factor)
- Atxn7l3b (ataxin 7-like 3B)
- Bmi1 (BMI1 proto-oncogene, polycomb ring finger)
- Brd2 (bromodomain containing 2)
- Cdk4 (cyclin-dependent kinase 4)
- Ciao3 (cytosolic iron-sulfur assembly component 3)
- Daxx (death-domain associated protein)
- Eola1 (endothelium and lymphocyte associated ASCH domain 1)
- Hif1a (hypoxia inducible factor 1 subunit alpha)
- Htt (huntingtin)
- Igf1 (insulin-like growth factor 1)
- Lbh (LBH regulator of WNT signaling pathway)
- Myod1 (myogenic differentiation 1)
- Nanog (Nanog homeobox)
- Phox2b (paired-like homeobox 2b)
- Pin1 (peptidylprolyl cis/trans isomerase, NIMA-interacting 1)
- Pou5f1 (POU class 5 homeobox 1)
- Ro60 (Ro60, Y RNA binding protein)
- Sirpa (signal-regulatory protein alpha)
- Sox2 (SRY-box transcription factor 2)
- Tapbp (TAP binding protein)
- Ulk1 (unc-51 like autophagy activating kinase 1)

Genes annotated directly: involved in, IEA (99):
- Hnrnpab (heterogeneous nuclear ribonucleoprotein A/B)
- Sri (sorcin)
- Nucleolin (nucleolin multifunctional protein)
- Usp16 (ubiquitin specific peptidase 16)
- Kdm8 (lysine demethylase 8)
- Tnfrsf1a (TNF receptor superfamily member 1A)
- Mc1r (melanocortin 1 receptor)
- Nr1d1 (nuclear receptor subfamily 1, group D, member 1)
- ENSRNOG00000068380
- Ttc5 (tetratricopeptide repeat domain 5)
- Cbx1 (chromobox 1)
- Tarbp2 (Tarbp2 subunit of RISC loading complex)
- Notch4 (notch receptor 4)
- Ash2l (ASH2 like histone lysine methyltransferase complex subunit)
- Dnmt3a (DNA methyltransferase 3 alpha)
- Rorb (RAR-related orphan receptor B)
- Dot1l (DOT1 like histone lysine methyltransferase)
- Stk3 (serine/threonine kinase 3)
- Aff1 (ALF transcription elongation factor 1)
- Wnt3 (Wnt family member 3)
- Eif1 (eukaryotic translation initiation factor 1)
- Acvr1b (activin A receptor type 1B)
- Pasd1 (PAS domain containing repressor 1)
- Mdfic (MyoD family inhibitor domain containing)
- Pdgfb (platelet derived growth factor subunit B)
- Clock (clock circadian regulator)
- Nfkbil1 (NFKB inhibitor like 1)
- Aff3 (ALF transcription elongation factor 3)
- Met (MET proto-oncogene, receptor tyrosine kinase)
- Ripk3 (receptor-interacting serine-threonine kinase 3)
- Snip1 (Smad nuclear interacting protein 1)
- Rela (RELA proto-oncogene, NF-kB subunit)
- Plagl1 (PLAG1 like zinc finger 1)
- Ttc21b (tetratricopeptide repeat domain 21B)
- Uaca (uveal autoantigen with coiled-coil domains and ankyrin repeats)
- Tshz3 (teashirt zinc finger homeobox 3)
- Zbtb16 (zinc finger and BTB domain containing 16)
- Hnrnpu (heterogeneous nuclear ribonucleoprotein U)
- Pcbp4 (poly(rC) binding protein 4)
- Irak1 (interleukin-1 receptor-associated kinase 1)
- Tet2 (tet methylcytosine dioxygenase 2)
- Aff4 (ALF transcription elongation factor 4)
- Pias4 (protein inhibitor of activated STAT, 4)
- Cd40 (CD40 molecule)
- Plag1 (PLAG1 zinc finger)
- Upf1 (UPF1, RNA helicase and ATPase)
- Sav1 (salvador family WW domain containing protein 1)
- Kmt2e (lysine methyltransferase 2E)
- Pkd1 (polycystin 1, transient receptor potential channel interacting)
- Rbm39 (RNA binding motif protein 39)
- Jmjd4 (jumonji domain containing 4)
- Rorc (RAR-related orphan receptor C)
- Npas2 (neuronal PAS domain protein 2)
- Ddx21 (DExD-box helicase 21)
- Pcgf5 (polycomb group ring finger 5)
- Tnrc6c (trinucleotide repeat containing adaptor 6C)
- LOC134485113 (meiosis regulator and mRNA stability factor 1-like)
- Jag1 (jagged canonical Notch ligand 1)
- Nipbl (NIPBL, cohesin loading factor)
- Il23a (interleukin 23 subunit alpha)
- Lrpprc (leucine-rich pentatricopeptide repeat containing)
- RGD1559747 (similar to Zinc finger and SCAN domain containing protein 2 (Zinc finger protein 29))
- LOC102551744 (eukaryotic translation initiation factor 1-like)
- Exosc10 (exosome component 10)
- Rel (REL proto-oncogene, NF-kB subunit)
- Exosc3 (exosome component 3)
- Kat2a (lysine acetyltransferase 2A)
- Tfdp1 (transcription factor Dp-1)
- Srcap (Snf2-related CREBBP activator protein)
- Rock1 (Rho-associated coiled-coil containing protein kinase 1)
- Cd40lg (CD40 ligand)
- Trim32 (tripartite motif-containing 32)
- Mdfic2 (MyoD family inhibitor domain containing 2)
- Tfdp2 (transcription factor Dp-2)
- Tet1 (tet methylcytosine dioxygenase 1)
- Relb (RELB proto-oncogene, NF-kB subunit)
- Wnt3a (Wnt family member 3A)
- Mdfi (MyoD family inhibitor)
- Eif1b (eukaryotic translation initiation factor 1B)
- Atm (ATM serine/threonine kinase)
- Nfkb1 (nuclear factor kappa B subunit 1)
- Bend6 (BEN domain containing 6)
- Tshz1 (teashirt zinc finger homeobox 1)
- Ankrd2 (ankyrin repeat domain 2)
- Kat2b (lysine acetyltransferase 2B)
- Rora (RAR-related orphan receptor A)
- Rbl1 (RB transcriptional corepressor like 1)
- Srpk2 (SRSF protein kinase 2)
- Dnmt3b (DNA methyltransferase 3 beta)
- Mettl23 (methyltransferase 23, arginine)
- Pkp3 (plakophilin 3)
- Cul3 (cullin 3)
- Prmt6 (protein arginine methyltransferase 6)
- LOC120094208 (eukaryotic translation initiation factor 1-like)
- Drd3 (dopamine receptor D3)
- Mepce (methylphosphate capping enzyme)
- Tet3 (tet methylcytosine dioxygenase 3)
- Insr (insulin receptor)
- Bap1 (BRCA1 associated deubiquitinase 1)

Genes annotated directly: acts upstream of or within, ISO | involved in, IBA (7):
- Uncx (UNC homeobox)
- Shh (sonic hedgehog signaling molecule)
- Kdm6b (lysine demethylase 6B)
- Dppa5al1 (developmental pluripotency associated 5A like 1)
- Kdm4c (lysine demethylase 4C)
- LOC120098792 (developmental pluripotency-associated protein 5A-like)
- Dppa5 (developmental pluripotency associated 5)

Genes annotated directly: involved in, IEA; ISO (12):
Aplnr, Atp1b1, Cdk6, Foxp1, Gnb3, Insm1, Prox1, Psen1, Stox1, Txk, Zc3h12a, Zfp683
